GO term: oleic acid binding
Species: Mus musculus
Database: Gene Ontology annotations
Description: Binding to oleic acid, the 18-carbon monounsaturated fatty acid (9Z)-octadec-9-enoic acid.
Identifier: GO:0070538
Parent terms: is a long-chain fatty acid binding
Aspect: molecular function
Evidence codes: IEA electronic annotation; ISO sequence orthology

Genes annotated directly (4):
- Cd36 (CD36 molecule): enables, ISO
- Fabp1 (fatty acid binding protein 1, liver): enables, ISO
- Fabp3 (fatty acid binding protein 3, muscle and heart): enables, IEA; ISO
- Scp2 (sterol carrier protein 2, liver): enables, IEA; ISO
